Transcription factor: NR0B2 (nuclear receptor subfamily 0 group B member 2)
Species: Homo sapiens
Database: TransmiR v3, ChIP-seq

Level 1: binding at a predicted promoter (33):
hsa-mir-10396a, hsa-mir-1179, hsa-mir-12136, hsa-mir-1302-10, hsa-mir-1302-3, hsa-mir-1538, hsa-mir-2467, hsa-mir-26a-1, hsa-mir-340, hsa-mir-3648-2, hsa-mir-3912, hsa-mir-3913-1, hsa-mir-3913-2, hsa-mir-4440, hsa-mir-4441, hsa-mir-4485, hsa-mir-4520-2, hsa-mir-4793, hsa-mir-5189, hsa-mir-550a-3, hsa-mir-564, hsa-mir-626, hsa-mir-6728, hsa-mir-6752, hsa-mir-6754,
hsa-mir-6825, hsa-mir-6834, hsa-mir-6835, hsa-mir-6859-2, hsa-mir-7-2, hsa-mir-7-3, hsa-mir-7705, hsa-mir-7976

Level 2: binding at a promoter supported by high-throughput data (43):
hsa-mir-101-2, hsa-mir-1253, hsa-mir-1268b, hsa-mir-1278, hsa-mir-1292, hsa-mir-2909, hsa-mir-3121, hsa-mir-3163, hsa-mir-320a, hsa-mir-3651, hsa-mir-3680-1, hsa-mir-4438, hsa-mir-4498, hsa-mir-4503, hsa-mir-4742, hsa-mir-4765, hsa-mir-4771-2, hsa-mir-4774, hsa-mir-4782, hsa-mir-5000, hsa-mir-5001, hsa-mir-5009, hsa-mir-5089, hsa-mir-5094, hsa-mir-548ar,
hsa-mir-550a-1, hsa-mir-579, hsa-mir-590, hsa-mir-591, hsa-mir-6070, hsa-mir-6124, hsa-mir-6512, hsa-mir-6516, hsa-mir-6733, hsa-mir-6812, hsa-mir-6851, hsa-mir-6859-3, hsa-mir-6862-1, hsa-mir-6862-2, hsa-mir-6866, hsa-mir-6873, hsa-mir-762, hsa-mir-877
